Organism: Mus musculus
Source: Alliance of Genome Resources disease annotations
Evidence codes: IEA electronic annotation; TAS traceable author statement

Associated genes (2):
- Amh (anti-Mullerian hormone): implicated via orthology, IEA based on AMH (Hsa)
- Amhr2 (anti-Mullerian hormone type 2 receptor): implicated, TAS (Amhr2<tm1Bhr>) PMID:21490063 | implicated via orthology, IEA based on AMHR2 (Hsa)

Disease: persistent Mullerian duct syndrome
A pseudohermaphroditism that is characterized by the persistence of Mullerian duct derivatives (i.e. uterus, cervix, fallopian tubes and upper two thirds of vagina) in a phenotypically and karyotypically male.
Identifier: DOID:0050791
Synonyms: AMHR2-related condition; FEMALE GENITAL DUCTS IN OTHERWISE NORMAL MALE; hernia uteri inguinale; Persistent M?llerian Duct Syndrome; persistent Muellerian duct syndrome; persistent mullerian duct syndrome, types 1 and 2
Parent terms: is a reproductive system disease; is a syndrome; is a pseudohermaphroditism; is a 46, XY Disorders of Sex Development
